colorectal adenocarcinoma
Danio rerio, Alliance of Genome Resources disease annotations

A colorectal carcinoma that derives from epithelial cells of glandular origin.

Identifier: DOID:0050861
Synonyms: ADENOCARCINOMA OF THE LARGE INTESTINE
Parent terms: is a colorectal carcinoma; is a adenocarcinoma
Child terms with annotated genes: rectum adenocarcinoma (10); colon adenocarcinoma (80)
Evidence codes: IEA electronic annotation

Associated genes (83):
- fosaa (Fos proto-oncogene, AP-1 transcription factor subunit a): marker via orthology, IEA based on FOS (Hsa)
- rnaset2 (ribonuclease T2): implicated via orthology, IEA based on RNASET2 (Hsa)
- kdr (kinase insert domain receptor (a type III receptor tyrosine kinase)): implicated via orthology, IEA based on KDR (Hsa)
- mapk8a (mitogen-activated protein kinase 8a): marker via orthology, IEA based on MAPK8 (Hsa)
- tp53 (tumor protein p53): marker via orthology, IEA based on TP53 (Hsa)
- fgfr2 (fibroblast growth factor receptor 2): implicated via orthology, IEA based on FGFR2 (Hsa)
- fosab (Fos proto-oncogene, AP-1 transcription factor subunit b): marker via orthology, IEA based on FOS (Hsa)
- gstm.1 (glutathione S-transferase mu, tandem duplicate 1): implicated via orthology, IEA based on GSTM1 (Hsa)
- gstm.2 (glutathione S-transferase mu tandem duplicate 2): implicated via orthology, IEA based on GSTM1 (Hsa)
- ncoa2 (nuclear receptor coactivator 2): marker via orthology, IEA based on NCOA2 (Hsa)
- emx2 (empty spiracles homeobox 2): marker via orthology, IEA based on EMX2 (Hsa)
- stra6 (signaling receptor and transporter of retinol STRA6): marker via orthology, IEA based on STRA6 (Hsa)
- arpc2 (actin related protein 2/3 complex, subunit 2): marker via orthology, IEA based on ARPC2 (Hsa)
- tyms (thymidylate synthetase): marker via orthology, IEA based on Tyms (Rno)
- gpx4b (glutathione peroxidase 4b): implicated via orthology, IEA based on GPX4 (Hsa)
- slc7a5 (solute carrier family 7 member 5): marker via orthology, IEA based on SLC7A5 (Hsa)
- kmt2bb (lysine methyltransferase 2Bb): implicated via orthology, IEA based on KMT2B (Hsa)
- abcb4 (ATP binding cassette subfamily B member 4): implicated via orthology, IEA based on ABCB1 (Hsa)
- ezh2 (enhancer of zeste 2 polycomb repressive complex 2 subunit): implicated via orthology, IEA based on EZH2 (Hsa)
- myd88 (MYD88 innate immune signal transduction adaptor): marker via orthology, IEA based on MYD88 (Hsa)
- erbb3b (erb-b2 receptor tyrosine kinase 3b): marker via orthology, IEA based on ERBB3 (Hsa)
- gjb3 (gap junction protein beta 3): implicated via orthology, IEA based on GJB3 (Hsa)
- smarcb1b (SWI/SNF related BAF chromatin remodeling complex subunit B1b): marker via orthology, IEA based on SMARCB1 (Hsa)
- mapk1 (mitogen-activated protein kinase 1): implicated via orthology, IEA based on MAPK1 (Hsa)
- rictorb (RPTOR independent companion of MTOR, complex 2b): marker via orthology, IEA based on RICTOR (Hsa)
- ercc6 (ERCC excision repair 6, chromatin remodeling factor): marker via orthology, IEA based on ERCC6 (Hsa)
- cyp4f3 (cytochrome P450 family 4 subfamily F member 3): implicated via orthology, IEA based on CYP4F8 (Hsa)
- flt3 (fms related receptor tyrosine kinase 3): implicated via orthology, IEA based on FLT3 (Hsa)
- dnmt3bb.2 (DNA methyltransferase 3 beta, tandem duplicate b.2): implicated via orthology, IEA based on DNMT3B (Hsa)
- rictora (RPTOR independent companion of MTOR, complex 2 a): marker via orthology, IEA based on RICTOR (Hsa)
- socs1a (suppressor of cytokine signaling 1a): marker via orthology, IEA based on SOCS1 (Hsa)
- gata6 (GATA binding protein 6): implicated via orthology, IEA based on GATA6 (Hsa)
- utp23 (UTP23 small subunit processome component): implicated via orthology, IEA based on UTP23 (Hsa)
- tp73 (tumor protein p73): marker via orthology, IEA based on TP73 (Hsa)
- gpx4a (glutathione peroxidase 4a): implicated via orthology, IEA based on GPX4 (Hsa)
- cyp24a1 (cytochrome P450 family 24 subfamily A member 1): implicated via orthology, IEA based on CYP24A1 (Hsa)
- kmt2ba (lysine methyltransferase 2Ba): implicated via orthology, IEA based on KMT2B (Hsa)
- tpst1l (tyrosylprotein sulfotransferase 1, like): implicated via orthology, IEA based on TPST1 (Hsa)
- tpst1 (tyrosylprotein sulfotransferase 1): implicated via orthology, IEA based on TPST1 (Hsa)
- ccdc17 (coiled-coil domain containing 17): implicated via orthology, IEA based on CCDC17 (Hsa)
- brd8b (bromodomain containing 8b): marker via orthology, IEA based on Brd8 (Rno)
- gstt1b (glutathione S-transferase theta 1b): implicated via orthology, IEA based on GSTT1 (Hsa)
- dok3 (docking protein 3): implicated via orthology, IEA based on DOK3 (Hsa)
- cd44a (CD44 molecule (IN blood group) a): implicated via orthology, IEA based on CD44 (Hsa)
- stat5b (signal transducer and activator of transcription 5b): implicated via orthology, IEA based on STAT5B (Hsa) | marker via orthology, IEA based on STAT5B (Hsa)
- hpca (hippocalcin): marker via orthology, IEA based on HPCA (Hsa)
- mapk3 (mitogen-activated protein kinase 3): implicated via orthology, IEA based on MAPK3 (Hsa)
- gsk3bb (glycogen synthase kinase 3 beta, genome duplicate b): marker via orthology, IEA based on GSK3B (Hsa)
- raf1a (Raf-1 proto-oncogene, serine/threonine kinase a): marker via orthology, IEA based on RAF1 (Hsa)
- fam151a (family with sequence similarity 151 member A): implicated via orthology, IEA based on FAM151A (Hsa)
- gsk3ba (glycogen synthase kinase 3 beta, genome duplicate a): marker via orthology, IEA based on GSK3B (Hsa)
- kcnh1a (potassium voltage-gated channel subfamily H member 1a): implicated via orthology, IEA based on KCNH1 (Hsa)
- cd44b (CD44 molecule (IN blood group) b): implicated via orthology, IEA based on CD44 (Hsa)
- braf (B-Raf proto-oncogene, serine/threonine kinase): implicated via orthology, IEA based on BRAF (Hsa)
- dnmt3bb.3 (DNA methyltransferase beta, tandem duplicate b.3): implicated via orthology, IEA based on DNMT3B (Hsa)
- dnmt3ba (DNA methyltransferase 3 beta, duplicate a): implicated via orthology, IEA based on DNMT3B (Hsa)
- socs1b (suppressor of cytokine signaling 1b): marker via orthology, IEA based on SOCS1 (Hsa)
- gstt1a (glutathione S-transferase theta 1a): implicated via orthology, IEA based on GSTT1 (Hsa)
- stat5a (signal transducer and activator of transcription 5a): marker via orthology, IEA based on STAT5B (Hsa) | implicated via orthology, IEA based on STAT5B (Hsa)
- mapk8b (mitogen-activated protein kinase 8b): marker via orthology, IEA based on MAPK8 (Hsa)
- borcs5 (BLOC-1 related complex subunit 5): implicated via orthology, IEA based on BORCS5 (Hsa)
- bcl2l1 (BCL2 like 1): marker via orthology, IEA based on BCL2L1 (Hsa)
- junbb (JunB proto-oncogene, AP-1 transcription factor subunit b): marker via orthology, IEA based on JUNB (Hsa)
- rsph1 (radial spoke head component 1): implicated via orthology, IEA based on RSPH1 (Hsa)
- ier2b (immediate early response 2b): marker via orthology, IEA based on IER2 (Hsa)
- birc7 (baculoviral IAP repeat containing 7): marker via orthology, IEA based on BIRC7 (Hsa)
- nod2 (nucleotide-binding oligomerization domain containing 2): implicated via orthology, IEA based on NOD2 (Hsa)
- il16 (interleukin 16): implicated via orthology, IEA based on IL16 (Hsa)
- runx1 (RUNX family transcription factor 1): marker via orthology, IEA based on RUNX1 (Hsa)
- rgs5b (regulator of G protein signaling 5b): implicated via orthology, IEA based on RGS5 (Hsa)
- jun (Jun proto-oncogene, AP-1 transcription factor subunit): marker via orthology, IEA based on JUN (Hsa)
- xrcc1 (X-ray repair complementing 1): implicated via orthology, IEA based on XRCC1 (Hsa)
- dnmt3bb.1 (DNA methyltransferase 3 beta, tandem duplicate b.1): implicated via orthology, IEA based on DNMT3B (Hsa)
- ca12 (carbonic anhydrase 12): marker via orthology, IEA based on CA12 (Hsa)
- kcnh1b (potassium voltage-gated channel subfamily H member 1b): implicated via orthology, IEA based on KCNH1 (Hsa)
- raf1b (Raf-1 proto-oncogene, serine/threonine kinase b): marker via orthology, IEA based on RAF1 (Hsa)
- junba (JunB proto-oncogene, AP-1 transcription factor subunit a): marker via orthology, IEA based on JUNB (Hsa)
- ier2a (immediate early response 2a): marker via orthology, IEA based on IER2 (Hsa)
- rab24 (RAB24, member RAS oncogene family): implicated via orthology, IEA based on RAB24 (Hsa)
- brd8a (bromodomain containing 8a): marker via orthology, IEA based on Brd8 (Rno)
- rgs5a (regulator of G protein signaling 5a): implicated via orthology, IEA based on RGS5 (Hsa)
- erbb3a (erb-b2 receptor tyrosine kinase 3a): marker via orthology, IEA based on ERBB3 (Hsa)
- smarcb1a (SWI/SNF related BAF chromatin remodeling complex subunit B1a): marker via orthology, IEA based on SMARCB1 (Hsa)

Further genes annotated to more specific terms (70):
- ctnnb2 (catenin, beta 2)
- srsf5a (serine and arginine rich splicing factor 5a)
- stat4 (signal transducer and activator of transcription 4)
- vegfc (vascular endothelial growth factor c)
- pik3r3b (phosphoinositide-3-kinase, regulatory subunit 3b (gamma))
- fosl1a (FOS like 1, AP-1 transcription factor subunit a)
- fosl2l (FOS like 2, AP-1 transcription factor subunit like)
- rac1b (Rac family small GTPase 1b)
- gstk4 (glutathione S-transferase kappa 4)
- gstk1 (glutathione S-transferase kappa 1)
- pfas (phosphoribosylformylglycinamidine synthase)
- pcsk5b (proprotein convertase subtilisin/kexin type 5b)
- src (SRC proto-oncogene, non-receptor tyrosine kinase)
- tgfb1b (transforming growth factor, beta 1b)
- bcl2b (BCL2 apoptosis regulator b)
- pcsk5a (proprotein convertase subtilisin/kexin type 5a)
- gsto2 (glutathione S-transferase omega 2)
- map2k7 (mitogen-activated protein kinase kinase 7)
- fech (ferrochelatase)
- baxa (BCL2 associated X, apoptosis regulator a)
- csf1rb (colony stimulating factor 1 receptor, b)
- pik3r3a (phosphoinositide-3-kinase, regulatory subunit 3a (gamma))
- srsf4 (serine and arginine rich splicing factor 4)
- mmp2 (matrix metallopeptidase 2)
- gstp1.1 (glutathione S-transferase pi 1.1)
- daxx (death domain associated protein)
- foxa1 (forkhead box A1)
- eef2l2 (eukaryotic translation elongation factor 2, like 2)
- eef2b (eukaryotic translation elongation factor 2b)
- fosl2 (FOS like 2, AP-1 transcription factor subunit)
- mgmt (O-6-methylguanine-DNA methyltransferase)
- mmp9 (matrix metallopeptidase 9)
- rac1a (Rac family small GTPase 1a)
- gsto1 (glutathione S-transferase omega 1)
- chd4a (chromodomain helicase DNA binding protein 4a)
- kdm6a (lysine demethylase 6A)
- smc2 (structural maintenance of chromosomes 2)
- eef2a.1 (eukaryotic translation elongation factor 2a, tandem duplicate 1)
- ctnnb1 (catenin beta 1)
- tet2 (tet methylcytosine dioxygenase 2)
- slc67a1 (solute carrier family 67 member 1)
- hmgb1b (high mobility group box 1b)
- hmgb1a (high mobility group box 1a)
- stat3 (signal transducer and activator of transcription 3 (acute-phase response factor))
- srsf6a (serine and arginine rich splicing factor 6a)
- srsf6b (serine and arginine rich splicing factor 6b)
- jak2b (Janus kinase 2b)
- chd4b (chromodomain helicase DNA binding protein 4b)
- stat6 (signal transducer and activator of transcription 6, interleukin-4 induced)
- gata1b (GATA binding protein 1b)
- pik3ca (phosphatidylinositol-4,5-bisphosphate 3-kinase, catalytic subunit alpha)
- jak2a (Janus kinase 2a)
- bcl2a (BCL2 apoptosis regulator a)
- baxb (BCL2 associated X, apoptosis regulator b)
- srsf5b (serine and arginine rich splicing factor 5b)
- nos2b (nitric oxide synthase 2b, inducible)
- gstp1.2 (glutathione S-transferase pi 1.2)
- si:dkey-40m6.14 (si:dkey-40m6.14)
- eef2a.2 (eukaryotic translation elongation factor 2a, tandem duplicate 2)
- gstk2 (glutathione S-transferase kappa 2)
- gata1a (GATA binding protein 1a)
- ubr5 (ubiquitin protein ligase E3 component n-recognin 5)
- tgfb1a (transforming growth factor, beta 1a)
- kdm6al (lysine (K)-specific demethylase 6A, like)
- csf1ra (colony stimulating factor 1 receptor, a)
- stat1b (signal transducer and activator of transcription 1b)
- stat1a (signal transducer and activator of transcription 1a)
- loxa (lysyl oxidase a)
- nos2a (nitric oxide synthase 2a, inducible)
- fosl1b (FOS like 1, AP-1 transcription factor subunit b)
